# Neuronal System

Organism: Homo sapiens
Source: Harmonizome dataset Reactome Pathways 2014
Set type: pathway

Genes (280):
ABAT, ABCC8, ABCC9, ACHE, ACTN2, ADCY1, ADCY2, ADCY3, ADCY4, ADCY5, ADCY6, ADCY7, ADCY8, ADCY9, AKAP5, AKAP9, ALDH2, ALDH5A1, AP2A1, AP2A2, AP2B1, AP2M1, AP2S1, ARHGEF9, BCHE,
BRAF, CACNA1A, CACNA1B, CACNA1E, CACNA2D1, CACNA2D2, CACNA2D3, CACNB1, CACNB2, CACNB3, CACNB4, CACNG2, CACNG3, CACNG4, CACNG8, CALM1, CAMK2A, CAMK2B, CAMK2D, CAMK2G, CAMK4, CAMKK1, CHAT, CHRNA1, CHRNA2,
CHRNA3, CHRNA4, CHRNA5, CHRNA6, CHRNA7, CHRNA9, CHRNB2, CHRNB3, CHRNB4, CHRND, CHRNE, CHRNG, COMT, CPLX1, CREB1, DLG1, DLG3, DLG4, DNAJC5, EPB41L1, GABBR1, GABBR2, GABRA1, GABRA2, GABRA3,
GABRA4, GABRA5, GABRA6, GABRB1, GABRB2, GABRB3, GABRG2, GABRG3, GABRQ, GABRR1, GABRR2, GABRR3, GAD1, GAD2, GJA10, GJC1, GJD2, GLS, GLS2, GLUL, GNAI1, GNAI2, GNAI3, GNAL, GNAT3,
GNB1, GNB2, GNB3, GNB4, GNB5, GNG10, GNG11, GNG12, GNG13, GNG2, GNG3, GNG4, GNG5, GNG7, GNG8, GNGT1, GNGT2, GRIA1, GRIA2, GRIA3, GRIA4, GRIK1, GRIK2, GRIK3, GRIK4,
GRIK5, GRIN1, GRIN2A, GRIN2B, GRIN2C, GRIN2D, GRIP1, GRIP2, HCN1, HCN2, HCN3, HCN4, HRAS, HSPA8, KCNA1, KCNA10, KCNA2, KCNA3, KCNA4, KCNA5, KCNA6, KCNA7, KCNAB1, KCNAB2, KCNAB3,
KCNB1, KCNB2, KCNC1, KCNC2, KCNC3, KCNC4, KCND1, KCND2, KCND3, KCNF1, KCNG1, KCNG2, KCNG3, KCNG4, KCNH1, KCNH2, KCNH3, KCNH4, KCNH5, KCNH6, KCNH7, KCNH8, KCNJ1, KCNJ10, KCNJ11,
KCNJ12, KCNJ14, KCNJ15, KCNJ16, KCNJ2, KCNJ3, KCNJ4, KCNJ5, KCNJ6, KCNJ8, KCNJ9, KCNK1, KCNK10, KCNK13, KCNK16, KCNK17, KCNK18, KCNK2, KCNK3, KCNK4, KCNK6, KCNK7, KCNK9, KCNMA1, KCNMB1,
KCNMB2, KCNMB3, KCNMB4, KCNN1, KCNN2, KCNN3, KCNN4, KCNQ1, KCNQ2, KCNQ3, KCNQ4, KCNQ5, KCNS1, KCNS2, KCNS3, KCNV1, KCNV2, MAOA, MAPK1, MDM2, MYO6, NCALD, NEFL, NSF, PANX1,
PANX2, PDPK1, PICK1, PLCB1, PLCB2, PLCB3, PPFIA1, PPFIA2, PPFIA3, PPFIA4, PRKACA, PRKACB, PRKACG, PRKCA, PRKCB, PRKCG, RAB3A, RAF1, RASGRF1, RASGRF2, RIMS1, RPS6KA1, RPS6KA2, RPS6KA3, RPS6KA6,
RRAS, SLC17A7, SLC18A2, SLC18A3, SLC1A1, SLC1A2, SLC1A3, SLC1A6, SLC1A7, SLC22A1, SLC22A2, SLC32A1, SLC38A1, SLC38A2, SLC5A7, SLC6A1, SLC6A11, SLC6A12, SLC6A13, SLC6A3, SNAP25, STX1A, STXBP1, SYN1, SYN2,
SYN3, SYT1, TSPOAP1, UNC13B, VAMP2

Link: http://www.reactome.org/PathwayBrowser/#/R-HSA-112316
